Organism: Homo sapiens
Source: Gene Ontology annotations
Aspect: molecular function
Evidence codes: IBA biological aspect of ancestor; IDA direct assay; IEA electronic annotation

Genes annotated directly (4):
- ADRA2A (adrenoceptor alpha 2A): enables, IDA PMID:2823383
- ADRB2 (adrenoceptor beta 2): enables, IDA PMID:15123695; IBA
- ADRB3 (adrenoceptor beta 3): contributes to, IDA PMID:15123695 | enables, IEA
- DRD4 (dopamine receptor D4): enables, IDA PMID:9003072

GO term: norepinephrine binding
Binding to norepinephrine, (3,4-dihydroxyphenyl-2-aminoethanol), a hormone secreted by the adrenal medulla and a neurotransmitter in the sympathetic peripheral nervous system and in some tracts of the CNS. It is also the biosynthetic precursor of epinephrine.
Identifier: GO:0051380
Synonyms: noradrenaline binding
Parent terms: is a cation binding; is a catecholamine binding
